GO term: cytoplasmic exosome (RNase complex)
Species: Danio rerio
Database: Gene Ontology annotations
Description: A ribonuclease complex that has 3-prime to 5-prime processive hydrolytic exoribonuclease activity producing 5-prime-phosphomonoesters. Participates in a multitude of cellular RNA processing and degradation events preventing nuclear export and/or translation of aberrant RNAs. Restricted to processing linear and circular single-stranded RNAs (ssRNA) only. RNAs with complex secondary structures may have to be unwound or pre-processed by co-factors prior to entering the complex, esp if the 3-prime end is structured.
Identifier: GO:0000177
Synonyms: cytoplasmic exosome (ribonuclease complex); cytoplasmic exosome multienzyme ribonuclease complex; prokaryotic exosome multienzyme ribonuclease complex
Parent terms: is a exosome (RNase complex); part of cytoplasm
Aspect: cellular component
Evidence codes: IBA biological aspect of ancestor; IDA direct assay; ISS sequence or structural similarity

Genes annotated directly (2):
- dis3l (DIS3 like exosome 3'-5' exoribonuclease): part of, ISS; IBA
- hbs1l (HBS1 like translational GTPase): part of, IDA PMID:33600438

Genes annotated directly: part of, IBA (5):
- exosc1 (exosome component 1)
- exosc2 (exosome component 2)
- exosc5 (exosome component 5)
- exosc6 (exosome component 6)
- exosc9 (exosome component 9)
